Gene set: PMC10136307__F4
Species: Homo sapiens
Database: Harmonizome dataset PFOCR Pathway Figure Associations 2024
Description: Proposed ER-related mechanisms in the induction of autophagy and UPR in B cells (Pathway Figure Optical Character Recognition, )
Study: PMC10136307
Link: https://pfocr.wikipathways.org/figures/PMC10136307__F4.html
Set type: pathway
Association: protein-pathway associations extracted from figures in published literature
Measurement: association by literature curation

Genes (15):
AMBRA1, ATF4, ATF6, ATG12, ATG13, ATG5, ATG7, BCL2, EIF2A, TRIB3, TSC1, TSC2, ULK1, UVRAG, XBP1
